Organism: Arabidopsis thaliana
Source: Gene Ontology annotations
Aspect: biological process
Evidence codes: IBA biological aspect of ancestor; IEA electronic annotation

Genes annotated directly (3):
- AT1G07380 (Neutral/alkaline non-lysosomal ceramidase): involved in, IEA; IBA
- AT2G38010 (Neutral/alkaline non-lysosomal ceramidase): involved in, IEA; IBA
- AT5G58980 (Neutral/alkaline non-lysosomal ceramidase): involved in, IEA; IBA

Further genes annotated to more specific terms (4):
AT3G24180, AT5G49900, AT1G33700, AT4G10060

GO term: ceramide catabolic process
The chemical reactions and pathways resulting in the breakdown of ceramides, any N-acetylated sphingoid.
Identifier: GO:0046514
Synonyms: ceramide breakdown; ceramide catabolism; ceramide degradation
Parent terms: is a ceramide metabolic process; is a sphingolipid catabolic process
Child terms with annotated genes: glycosylceramide catabolic process (4)
